S-methyltransferase activity
Homo sapiens, Gene Ontology annotations

Catalysis of the transfer of a methyl group to the sulfur atom of an acceptor molecule.

Identifier: GO:0008172
Parent terms: is a methyltransferase activity
Child terms with annotated genes: methylated-DNA-[protein]-cysteine S-methyltransferase activity (1); thioether S-methyltransferase activity (1); thiopurine S-methyltransferase activity (1); methionine synthase activity (1); thiol S-methyltransferase activity (2); betaine-homocysteine S-methyltransferase activity (1); S-methylmethionine-homocysteine S-methyltransferase activity (1); protein-cysteine methyltransferase activity (2)
Aspect: molecular function
Evidence codes: IEA electronic annotation; TAS traceable author statement

Genes annotated directly (3):
- ASMT (acetylserotonin O-methyltransferase): enables, TAS
- BHMT (betaine--homocysteine S-methyltransferase): enables, IEA
- BHMT2 (betaine--homocysteine S-methyltransferase 2): enables, IEA

Further genes annotated to more specific terms (8):
DNMT3A INMT KMT2A MGMT MTR TMT1A TMT1B TPMT
